# mmu-miR-370-5p

Organism: Mus musculus
Source: DIANA-TarBase v9

Targets supported by HITS-CLIP (14):
Krt16, Arhgef1, Rad23b, H4c14, Tpm3-rs7, Ifrd2, Spred1, Ranbp2, Upf1, Rock1, Rab1b, Slc35d1, Ppp2r5b, Cat
